Gene list: Blood-classical Monocyte
Species: Homo sapiens
Database: Enrichr library Tabula Sapiens
Set type: marker genes of a cell type
Resource: https://tabula-sapiens-portal.ds.czbiohub.org/

Genes (100):
ACTG1, AIF1, ATP5F1E, B2M, COTL1, CST3, CTSS, CYBA, EEF1A1, EIF1, FAU, FCN1, FOS, FTH1, FTL, GAPDH, GPX1, HBA2, HLA-B, LGALS1, LYZ, MNDA, MT-ATP6, MT-CO1, MT-CO2,
MT-CO3, MT-CYB, MT-ND1, MT-ND2, MT-ND3, MT-ND4, MT-ND5, OAZ1, PTMA, RPL11, RPL12, RPL13A, RPL15, RPL18, RPL18A, RPL19, RPL21, RPL26, RPL28, RPL29, RPL30, RPL32, RPL34, RPL35A, RPL37,
RPL37A, RPL39, RPL41, RPL6, RPL7A, RPL8, RPL9, RPLP1, RPLP2, RPS11, RPS13, RPS14, RPS15, RPS15A, RPS16, RPS18, RPS19, RPS2, RPS23, RPS24, RPS27, RPS27A, RPS28, RPS29, RPS3,
RPS3A, RPS4X, RPS6, RPS7, RPS8, RPS9, S100A10, S100A11, S100A12, S100A4, S100A6, S100A8, S100A9, SERF2, SH3BGRL3, THBS1, TMSB10, TMSB4X, TPT1, TSPO, TXNIP, TYROBP, UBA52, VCAN, VIM
